response to interleukin-1
Homo sapiens, Gene Ontology annotations

Any process that results in a change in state or activity of a cell or an organism (in terms of movement, secretion, enzyme production, gene expression, etc.) as a result of an interleukin-1 stimulus.

Identifier: GO:0070555
Synonyms: response to IL-1
Parent terms: is a response to cytokine
Child terms with annotated genes: cellular response to interleukin-1 (75)
Aspect: biological process
Evidence codes: IDA direct assay; IEA electronic annotation; IEP expression pattern; IGI genetic interaction; IMP mutant phenotype; ISS sequence or structural similarity

Genes annotated directly (26):
- APP (amyloid beta precursor protein): involved in, ISS (occurs in hippocampal neuron); IEA
- CHI3L1 (chitinase 3 like 1): involved in, IEP PMID:16234240
- CITED1 (Cbp/p300 interacting transactivator with ED-rich tail 1): involved in, ISS; IEA
- HDAC4 (histone deacetylase 4): involved in, IMP PMID:19281832
- IGBP1 (immunoglobulin binding protein 1): involved in, IMP PMID:17438131
- IL1B (interleukin 1 beta): involved in, IDA (occurs in chondrocyte) PMID:29441883
- IL1R1 (interleukin 1 receptor type 1): involved in, IDA PMID:10383454
- IRAK1 (interleukin 1 receptor associated kinase 1): involved in, IMP PMID:10383454
- IRAK2 (interleukin 1 receptor associated kinase 2): involved in, IMP PMID:10383454
- IRAK3 (interleukin 1 receptor associated kinase 3): involved in, IMP PMID:10383454
- LGALS9 (galectin 9): involved in, IDA (occurs in mesenchymal stem cell) PMID:23817958
- MIR101-1 (microRNA 101-1): involved in, ISS (occurs in hippocampal neuron)
- MIR142 (microRNA 142): involved in, ISS (occurs in cerebellum; happens during neuroinflammatory response; occurs in microglial cell; occurs in cerebellum; happens during neuroinflammatory response) PMID:28100738
- MIR204 (microRNA 204): involved in, IDA (occurs in chondrocyte) PMID:29441883
- MYD88 (MYD88 innate immune signal transduction adaptor): involved in, IMP PMID:19281832
- PRKCA (protein kinase C alpha): involved in, IMP PMID:19281832
- RELA (RELA proto-oncogene, NF-kB subunit): involved in, IGI with UniProtKB:Q04207 PMID:15489227
- SELE (selectin E): involved in, IDA PMID:8609175
- SMPD1 (sphingomyelin phosphodiesterase 1): involved in, IDA PMID:20807762
- SNCA (synuclein alpha): involved in, IDA PMID:12406186
- SRC (SRC proto-oncogene, non-receptor tyrosine kinase): involved in, IMP PMID:19281832
- TAF9 (TATA-box binding protein associated factor 9): involved in, IMP PMID:15489227
- TLE5 (TLE family member 5, transcriptional modulator): involved in, IDA PMID:15489227
- TNFRSF11A (TNF receptor superfamily member 11a): involved in, IEA; ISS PMID:19940926
- TRAF6 (TNF receptor associated factor 6): involved in, IDA PMID:17135271
- YTHDC2 (YTH N6-methyladenosine RNA binding protein C2): involved in, IDA PMID:21559518

Genes annotated directly: involved in, IEA (9):
- CYBA (cytochrome b-245 alpha chain)
- PRKCI (protein kinase C iota)
- MTHFR (methylenetetrahydrofolate reductase)
- SLC30A8 (solute carrier family 30 member 8)
- CD38 (CD38 molecule)
- TRIM63 (tripartite motif containing 63)
- GCLC (glutamate-cysteine ligase catalytic subunit)
- EPO (erythropoietin)
- GHR (growth hormone receptor)

Further genes annotated to more specific terms (67):
- ADAMTS12 (ADAM metallopeptidase with thrombospondin type 1 motif 12)
- MAPK3 (mitogen-activated protein kinase 3)
- GBP1 (guanylate binding protein 1)
- TANK (TRAF family member associated NFKB activator)
- EDN1 (endothelin 1)
- HES1 (hes family bHLH transcription factor 1)
- ACOD1 (aconitate decarboxylase 1)
- HSPA9 (heat shock protein family A (Hsp70) member 9)
- IL1A (interleukin 1 alpha)
- MIR146A (microRNA 146a)
- ANKRD1 (ankyrin repeat domain 1)
- ST18 (ST18 C2H2C-type zinc finger transcription factor)
- MAP3K7 (mitogen-activated protein kinase kinase kinase 7)
- CCL2 (C-C motif chemokine ligand 2)
- CCL3 (C-C motif chemokine ligand 3)
- HYAL3 (hyaluronidase 3)
- HYAL2 (hyaluronidase 2)
- MMP2 (matrix metallopeptidase 2)
- HAS2 (hyaluronan synthase 2)
- FGB (fibrinogen beta chain)
- IRAK4 (interleukin 1 receptor associated kinase 4)
- SIRPA (signal regulatory protein alpha)
- KMO (kynurenine 3-monooxygenase)
- TOLLIP (toll interacting protein)
- SFRP1 (secreted frizzled related protein 1)
- TNIP2 (TNFAIP3 interacting protein 2)
- CXCL8 (C-X-C motif chemokine ligand 8)
- MAPK13 (mitogen-activated protein kinase 13)
- HYAL1 (hyaluronidase 1)
- GBP2 (guanylate binding protein 2)
- NR1D1 (nuclear receptor subfamily 1 group D member 1)
- EGR1 (early growth response 1)
- INHBB (inhibin subunit beta B)
- KLF2 (KLF transcription factor 2)
- IL1RAP (interleukin 1 receptor accessory protein)
- DAB2IP (DAB2 interacting protein)
- NFKBIA (NFKB inhibitor alpha)
- USP10 (ubiquitin specific peptidase 10)
- UPF1 (UPF1 RNA helicase and ATPase)
- CACTIN (cactin, spliceosome C complex subunit)
- AKAP12 (A-kinase anchoring protein 12)
- ADAMTS7 (ADAM metallopeptidase with thrombospondin type 1 motif 7)
- ZC3H12A (zinc finger CCCH-type containing 12A)
- PLCB1 (phospholipase C beta 1)
- MAPK11 (mitogen-activated protein kinase 11)
- MYLK3 (myosin light chain kinase 3)
- CCL5 (C-C motif chemokine ligand 5)
- CEBPB (CCAAT enhancer binding protein beta)
- SOX9 (SRY-box transcription factor 9)
- RPS6KA4 (ribosomal protein S6 kinase A4)
- RBMX (RNA binding motif protein X-linked)
- HIF1A (hypoxia inducible factor 1 subunit alpha)
- CAMP (cathelicidin antimicrobial peptide)
- MIR766 (microRNA 766)
- IL36R (interleukin 36 receptor)
- CFL1 (cofilin 1)
- PYCARD (PYD and CARD domain containing)
- GBP3 (guanylate binding protein 3)
- RC3H1 (ring finger and CCCH-type domains 1)
- LCN2 (lipocalin 2)
- YY1 (YY1 transcription factor)
- PTGIS (prostaglandin I2 synthase)
- NLRP7 (NLR family pyrin domain containing 7)
- CD47 (CD47 molecule)
- NKX3-1 (NK3 homeobox 1)
- IKBKB (inhibitor of nuclear factor kappa B kinase subunit beta)
- RPS6KA5 (ribosomal protein S6 kinase A5)
